Organism: Danio rerio
Source: Gene Ontology annotations
Aspect: cellular component
Evidence codes: IEA electronic annotation

Genes annotated directly: part of, IEA (6):
- col4a1
- col4a2
- col4a3
- col4a4
- col4a5
- col4a6

Further genes annotated to more specific terms (8):
col10a1a, col27a1b, col28a2a, col5a2a, col5a2b, col6a4a, si:dkey-21p1.3, slc35h1

GO term: collagen trimer
A protein complex consisting of three collagen chains assembled into a left-handed triple helix. These trimers typically assemble into higher order structures.
Identifier: GO:0005581
Parent terms: is a protein-containing complex
Child terms with annotated genes: fibrillar collagen trimer (2); FACIT collagen trimer (4); network-forming collagen trimer (3); von-Willerbrand-factor-A-domain-rich collagen trimer (1)
